# PLRG1

Organism: Homo sapiens
Source: Enrichr library BioPlex 2017
Set type: proteins that physically interact with the named protein or belong to its complex
Resource: http://bioplex.hms.harvard.edu/

Genes (15):
GPATCH1 SYF2 AQR USB1 CDC5L CRNKL1 ISY1 LINS1 PPIE PRPF19 CWF19L2 BCAS2 XAB2 DHX35 YJU2
